Organism: Homo sapiens
Source: miEAA, GO Annotations indirect mature

microRNAs (318):
hsa-miR-1-3p, hsa-miR-10a-3p, hsa-miR-1179, hsa-miR-1185-5p, hsa-miR-1199-5p, hsa-miR-122-5p, hsa-miR-1228-3p, hsa-miR-1233-5p, hsa-miR-1249-5p, hsa-miR-1251-3p, hsa-miR-125a-3p, hsa-miR-125b-5p, hsa-miR-126-3p, hsa-miR-1265, hsa-miR-127-5p, hsa-miR-1273h-5p, hsa-miR-1275, hsa-miR-1276, hsa-miR-1277-5p, hsa-miR-1279, hsa-miR-128-3p, hsa-miR-129-1-3p, hsa-miR-129-2-3p, hsa-miR-129-5p, hsa-miR-1295b-5p,
hsa-miR-1304-3p, hsa-miR-130b-5p, hsa-miR-132-3p, hsa-miR-133a-3p, hsa-miR-134-3p, hsa-miR-135a-5p, hsa-miR-135b-5p, hsa-miR-136-5p, hsa-miR-137-3p, hsa-miR-1468-3p, hsa-miR-1470, hsa-miR-147a, hsa-miR-148a-5p, hsa-miR-149-3p, hsa-miR-149-5p, hsa-miR-150-5p, hsa-miR-154-3p, hsa-miR-155-5p, hsa-miR-185-5p, hsa-miR-186-5p, hsa-miR-18a-3p, hsa-miR-1908-5p, hsa-miR-190a-3p, hsa-miR-1912-3p, hsa-miR-1914-5p,
hsa-miR-192-3p, hsa-miR-192-5p, hsa-miR-199a-3p, hsa-miR-199a-5p, hsa-miR-19a-3p, hsa-miR-19b-3p, hsa-miR-203a-3p, hsa-miR-204-5p, hsa-miR-211-5p, hsa-miR-2116-3p, hsa-miR-215-5p, hsa-miR-216a-5p, hsa-miR-216b-5p, hsa-miR-218-5p, hsa-miR-222-3p, hsa-miR-223-5p, hsa-miR-2355-5p, hsa-miR-2467-5p, hsa-miR-297, hsa-miR-302c-3p, hsa-miR-30b-3p, hsa-miR-3120-3p, hsa-miR-3123, hsa-miR-3125, hsa-miR-3130-5p,
hsa-miR-3136-5p, hsa-miR-3141, hsa-miR-3145-3p, hsa-miR-3154, hsa-miR-3160-5p, hsa-miR-3163, hsa-miR-3180-5p, hsa-miR-3183, hsa-miR-3184-3p, hsa-miR-3190-3p, hsa-miR-3195, hsa-miR-324-5p, hsa-miR-329-3p, hsa-miR-331-3p, hsa-miR-335-5p, hsa-miR-3614-3p, hsa-miR-362-3p, hsa-miR-363-5p, hsa-miR-3665, hsa-miR-3679-5p, hsa-miR-3689a-3p, hsa-miR-3689b-3p, hsa-miR-3689c, hsa-miR-369-3p, hsa-miR-3691-3p,
hsa-miR-371b-5p, hsa-miR-373-5p, hsa-miR-374a-5p, hsa-miR-374b-5p, hsa-miR-378a-5p, hsa-miR-3911, hsa-miR-3914, hsa-miR-3915, hsa-miR-3916, hsa-miR-3924, hsa-miR-3925-5p, hsa-miR-3928-3p, hsa-miR-3941, hsa-miR-3960, hsa-miR-410-3p, hsa-miR-411-5p, hsa-miR-421, hsa-miR-4251, hsa-miR-4257, hsa-miR-4267, hsa-miR-4281, hsa-miR-4282, hsa-miR-4287, hsa-miR-4292, hsa-miR-4297,
hsa-miR-4303, hsa-miR-4307, hsa-miR-4329, hsa-miR-4439, hsa-miR-4446-5p, hsa-miR-4447, hsa-miR-4467, hsa-miR-4469, hsa-miR-4472, hsa-miR-4476, hsa-miR-4482-5p, hsa-miR-4513, hsa-miR-4525, hsa-miR-4533, hsa-miR-4534, hsa-miR-4536-3p, hsa-miR-455-5p, hsa-miR-4635, hsa-miR-4645-5p, hsa-miR-4659a-5p, hsa-miR-4659b-5p, hsa-miR-4665-5p, hsa-miR-4667-3p, hsa-miR-4668-3p, hsa-miR-4670-5p,
hsa-miR-4673, hsa-miR-4675, hsa-miR-4676-5p, hsa-miR-4679, hsa-miR-4685-3p, hsa-miR-4688, hsa-miR-4691-5p, hsa-miR-4710, hsa-miR-4713-5p, hsa-miR-4716-5p, hsa-miR-4723-3p, hsa-miR-4723-5p, hsa-miR-4728-5p, hsa-miR-4729, hsa-miR-4736, hsa-miR-4743-5p, hsa-miR-4753-3p, hsa-miR-4755-5p, hsa-miR-4762-3p, hsa-miR-4766-5p, hsa-miR-4768-5p, hsa-miR-4769-3p, hsa-miR-4776-3p, hsa-miR-4779, hsa-miR-483-3p,
hsa-miR-484, hsa-miR-486-3p, hsa-miR-487a-3p, hsa-miR-495-5p, hsa-miR-5006-3p, hsa-miR-500a-5p, hsa-miR-501-5p, hsa-miR-5010-3p, hsa-miR-5010-5p, hsa-miR-5011-5p, hsa-miR-505-5p, hsa-miR-510-3p, hsa-miR-511-3p, hsa-miR-515-5p, hsa-miR-517a-3p, hsa-miR-517b-3p, hsa-miR-517c-3p, hsa-miR-5186, hsa-miR-5189-3p, hsa-miR-5193, hsa-miR-5195-5p, hsa-miR-5196-3p, hsa-miR-519d-5p, hsa-miR-519e-5p, hsa-miR-520a-5p,
hsa-miR-520f-3p, hsa-miR-525-5p, hsa-miR-526b-5p, hsa-miR-532-3p, hsa-miR-541-5p, hsa-miR-545-3p, hsa-miR-548aj-5p, hsa-miR-548ao-5p, hsa-miR-548aw, hsa-miR-548ax, hsa-miR-548f-5p, hsa-miR-548g-5p, hsa-miR-548x-5p, hsa-miR-552-5p, hsa-miR-5581-5p, hsa-miR-5585-5p, hsa-miR-5589-3p, hsa-miR-5590-5p, hsa-miR-567, hsa-miR-5692b, hsa-miR-5692c, hsa-miR-5698, hsa-miR-5699-5p, hsa-miR-574-5p, hsa-miR-575,
hsa-miR-578, hsa-miR-583, hsa-miR-603, hsa-miR-6077, hsa-miR-6083, hsa-miR-6124, hsa-miR-615-3p, hsa-miR-615-5p, hsa-miR-616-5p, hsa-miR-625-5p, hsa-miR-629-5p, hsa-miR-642a-5p, hsa-miR-644a, hsa-miR-6502-3p, hsa-miR-6505-5p, hsa-miR-6515-3p, hsa-miR-653-3p, hsa-miR-657, hsa-miR-660-3p, hsa-miR-670-3p, hsa-miR-6721-5p, hsa-miR-6731-5p, hsa-miR-6732-5p, hsa-miR-6742-3p, hsa-miR-6742-5p,
hsa-miR-6743-5p, hsa-miR-6745, hsa-miR-6746-5p, hsa-miR-6747-5p, hsa-miR-6749-3p, hsa-miR-6751-3p, hsa-miR-6752-5p, hsa-miR-6761-5p, hsa-miR-6769b-3p, hsa-miR-6770-5p, hsa-miR-6778-5p, hsa-miR-6779-5p, hsa-miR-6780a-5p, hsa-miR-6785-5p, hsa-miR-6791-5p, hsa-miR-6792-3p, hsa-miR-6795-3p, hsa-miR-6797-5p, hsa-miR-6799-5p, hsa-miR-6800-3p, hsa-miR-6804-5p, hsa-miR-6806-5p, hsa-miR-6807-5p, hsa-miR-6814-5p, hsa-miR-6817-3p,
hsa-miR-6825-5p, hsa-miR-6832-3p, hsa-miR-6832-5p, hsa-miR-6833-3p, hsa-miR-6839-3p, hsa-miR-6840-3p, hsa-miR-6842-5p, hsa-miR-6849-3p, hsa-miR-6855-3p, hsa-miR-6857-3p, hsa-miR-6858-3p, hsa-miR-6859-5p, hsa-miR-6867-5p, hsa-miR-6870-5p, hsa-miR-6873-3p, hsa-miR-6876-5p, hsa-miR-6883-5p, hsa-miR-6887-3p, hsa-miR-7-5p, hsa-miR-7106-3p, hsa-miR-7106-5p, hsa-miR-7110-3p, hsa-miR-7110-5p, hsa-miR-7111-5p, hsa-miR-7114-5p,
hsa-miR-7150, hsa-miR-7515, hsa-miR-765, hsa-miR-7704, hsa-miR-7843-3p, hsa-miR-8070, hsa-miR-8072, hsa-miR-8074, hsa-miR-8082, hsa-miR-8085, hsa-miR-8485, hsa-miR-873-5p, hsa-miR-877-3p, hsa-miR-889-5p, hsa-miR-92a-2-5p, hsa-miR-92a-3p, hsa-miR-943, hsa-miR-9500

microRNA set: regulation of neuronal synaptic plasticity (GO:0048168)
